Organism: Homo sapiens
Source: miEAA, MNDR precursor

microRNAs (528):
hsa-let-7a-1, hsa-let-7a-2, hsa-let-7a-3, hsa-let-7b, hsa-let-7c, hsa-let-7d, hsa-let-7e, hsa-let-7f-1, hsa-let-7f-2, hsa-let-7g, hsa-let-7i, hsa-mir-1-1, hsa-mir-1-2, hsa-mir-100, hsa-mir-101-1, hsa-mir-101-2, hsa-mir-103a-1, hsa-mir-103a-2, hsa-mir-103b-1, hsa-mir-103b-2, hsa-mir-105-1, hsa-mir-105-2, hsa-mir-106a, hsa-mir-106b, hsa-mir-107,
hsa-mir-10a, hsa-mir-10b, hsa-mir-1179, hsa-mir-1181, hsa-mir-1183, hsa-mir-1202, hsa-mir-1207, hsa-mir-122, hsa-mir-1224, hsa-mir-1227, hsa-mir-1228, hsa-mir-1229, hsa-mir-1231, hsa-mir-1233-1, hsa-mir-1233-2, hsa-mir-1234, hsa-mir-124-1, hsa-mir-124-2, hsa-mir-124-3, hsa-mir-1245a, hsa-mir-1245b, hsa-mir-1246, hsa-mir-1249, hsa-mir-1256, hsa-mir-1258,
hsa-mir-125a, hsa-mir-125b-1, hsa-mir-125b-2, hsa-mir-126, hsa-mir-1260a, hsa-mir-1266, hsa-mir-127, hsa-mir-1271, hsa-mir-1273c, hsa-mir-1275, hsa-mir-128-1, hsa-mir-128-2, hsa-mir-1285-1, hsa-mir-1285-2, hsa-mir-1286, hsa-mir-129-1, hsa-mir-129-2, hsa-mir-1290, hsa-mir-1293, hsa-mir-1296, hsa-mir-1297, hsa-mir-1299, hsa-mir-1301, hsa-mir-1302-1, hsa-mir-1302-2,
hsa-mir-1302-3, hsa-mir-1302-4, hsa-mir-1302-5, hsa-mir-1302-6, hsa-mir-1302-7, hsa-mir-1302-8, hsa-mir-1303, hsa-mir-1305, hsa-mir-130a, hsa-mir-130b, hsa-mir-132, hsa-mir-1322, hsa-mir-1323, hsa-mir-133a-1, hsa-mir-133a-2, hsa-mir-133b, hsa-mir-134, hsa-mir-135a-1, hsa-mir-135a-2, hsa-mir-135b, hsa-mir-136, hsa-mir-137, hsa-mir-138-1, hsa-mir-138-2, hsa-mir-139,
hsa-mir-140, hsa-mir-141, hsa-mir-142, hsa-mir-143, hsa-mir-144, hsa-mir-145, hsa-mir-1469, hsa-mir-146a, hsa-mir-146b, hsa-mir-1471, hsa-mir-147a, hsa-mir-147b, hsa-mir-148a, hsa-mir-148b, hsa-mir-149, hsa-mir-150, hsa-mir-151a, hsa-mir-151b, hsa-mir-152, hsa-mir-153-1, hsa-mir-153-2, hsa-mir-154, hsa-mir-155, hsa-mir-15a, hsa-mir-15b,
hsa-mir-16-1, hsa-mir-16-2, hsa-mir-17, hsa-mir-181a-1, hsa-mir-181a-2, hsa-mir-181b-1, hsa-mir-181b-2, hsa-mir-181c, hsa-mir-181d, hsa-mir-182, hsa-mir-1827, hsa-mir-183, hsa-mir-184, hsa-mir-185, hsa-mir-186, hsa-mir-187, hsa-mir-188, hsa-mir-18a, hsa-mir-18b, hsa-mir-1909, hsa-mir-190a, hsa-mir-190b, hsa-mir-191, hsa-mir-1915, hsa-mir-192,
hsa-mir-193a, hsa-mir-193b, hsa-mir-194-1, hsa-mir-194-2, hsa-mir-195, hsa-mir-196a-1, hsa-mir-196a-2, hsa-mir-196b, hsa-mir-197, hsa-mir-198, hsa-mir-199a-1, hsa-mir-199a-2, hsa-mir-199b, hsa-mir-19a, hsa-mir-19b-1, hsa-mir-19b-2, hsa-mir-200a, hsa-mir-200b, hsa-mir-200c, hsa-mir-202, hsa-mir-204, hsa-mir-205, hsa-mir-206, hsa-mir-208a, hsa-mir-208b,
hsa-mir-20a, hsa-mir-20b, hsa-mir-21, hsa-mir-210, hsa-mir-211, hsa-mir-2110, hsa-mir-212, hsa-mir-214, hsa-mir-215, hsa-mir-216a, hsa-mir-216b, hsa-mir-217, hsa-mir-218-1, hsa-mir-218-2, hsa-mir-22, hsa-mir-221, hsa-mir-222, hsa-mir-223, hsa-mir-224, hsa-mir-2355, hsa-mir-23a, hsa-mir-23b, hsa-mir-24-1, hsa-mir-24-2, hsa-mir-25,
hsa-mir-26a-1, hsa-mir-26a-2, hsa-mir-26b, hsa-mir-27a, hsa-mir-27b, hsa-mir-28, hsa-mir-2861, hsa-mir-296, hsa-mir-297, hsa-mir-298, hsa-mir-299, hsa-mir-29a, hsa-mir-29b-1, hsa-mir-29b-2, hsa-mir-29c, hsa-mir-300, hsa-mir-301a, hsa-mir-301b, hsa-mir-302a, hsa-mir-302b, hsa-mir-302c, hsa-mir-302d, hsa-mir-302e, hsa-mir-302f, hsa-mir-30a,
hsa-mir-30b, hsa-mir-30c-1, hsa-mir-30c-2, hsa-mir-30d, hsa-mir-30e, hsa-mir-31, hsa-mir-3130-1, hsa-mir-3130-2, hsa-mir-3148, hsa-mir-3151, hsa-mir-3163, hsa-mir-3179-1, hsa-mir-3179-2, hsa-mir-3179-3, hsa-mir-3186, hsa-mir-3196, hsa-mir-32, hsa-mir-320a, hsa-mir-320b-1, hsa-mir-320b-2, hsa-mir-320c-1, hsa-mir-320c-2, hsa-mir-320d-1, hsa-mir-320d-2, hsa-mir-320e,
hsa-mir-323a, hsa-mir-323b, hsa-mir-324, hsa-mir-325, hsa-mir-328, hsa-mir-329-1, hsa-mir-329-2, hsa-mir-330, hsa-mir-331, hsa-mir-335, hsa-mir-337, hsa-mir-338, hsa-mir-339, hsa-mir-33a, hsa-mir-33b, hsa-mir-340, hsa-mir-342, hsa-mir-345, hsa-mir-346, hsa-mir-34a, hsa-mir-34b, hsa-mir-34c, hsa-mir-361, hsa-mir-362, hsa-mir-363,
hsa-mir-365a, hsa-mir-365b, hsa-mir-367, hsa-mir-369, hsa-mir-370, hsa-mir-371a, hsa-mir-372, hsa-mir-373, hsa-mir-374a, hsa-mir-374b, hsa-mir-375, hsa-mir-376a-1, hsa-mir-376a-2, hsa-mir-376b, hsa-mir-376c, hsa-mir-377, hsa-mir-378a, hsa-mir-378b, hsa-mir-378c, hsa-mir-378d-1, hsa-mir-378d-2, hsa-mir-378e, hsa-mir-378f, hsa-mir-378g, hsa-mir-378h,
hsa-mir-378i, hsa-mir-379, hsa-mir-381, hsa-mir-382, hsa-mir-383, hsa-mir-384, hsa-mir-3940, hsa-mir-409, hsa-mir-410, hsa-mir-411, hsa-mir-421, hsa-mir-422a, hsa-mir-423, hsa-mir-424, hsa-mir-425, hsa-mir-4257, hsa-mir-429, hsa-mir-4306, hsa-mir-431, hsa-mir-432, hsa-mir-433, hsa-mir-448, hsa-mir-449a, hsa-mir-449b, hsa-mir-449c,
hsa-mir-450a-1, hsa-mir-450a-2, hsa-mir-450b, hsa-mir-451a, hsa-mir-451b, hsa-mir-452, hsa-mir-454, hsa-mir-455, hsa-mir-483, hsa-mir-484, hsa-mir-485, hsa-mir-487a, hsa-mir-487b, hsa-mir-488, hsa-mir-489, hsa-mir-490, hsa-mir-491, hsa-mir-492, hsa-mir-493, hsa-mir-494, hsa-mir-495, hsa-mir-497, hsa-mir-498, hsa-mir-499a, hsa-mir-499b,
hsa-mir-500a, hsa-mir-500b, hsa-mir-501, hsa-mir-502, hsa-mir-503, hsa-mir-504, hsa-mir-505, hsa-mir-506, hsa-mir-507, hsa-mir-508, hsa-mir-509-1, hsa-mir-509-2, hsa-mir-509-3, hsa-mir-510, hsa-mir-512-1, hsa-mir-512-2, hsa-mir-513a-1, hsa-mir-513a-2, hsa-mir-513b, hsa-mir-513c, hsa-mir-514a-1, hsa-mir-514a-2, hsa-mir-514a-3, hsa-mir-515-1, hsa-mir-515-2,
hsa-mir-516a-1, hsa-mir-516a-2, hsa-mir-516b-1, hsa-mir-516b-2, hsa-mir-517a, hsa-mir-517c, hsa-mir-518a-1, hsa-mir-518a-2, hsa-mir-518b, hsa-mir-518c, hsa-mir-518e, hsa-mir-518f, hsa-mir-519a-1, hsa-mir-519a-2, hsa-mir-519b, hsa-mir-519c, hsa-mir-519d, hsa-mir-519e, hsa-mir-520a, hsa-mir-520b, hsa-mir-520c, hsa-mir-520d, hsa-mir-520e, hsa-mir-520f, hsa-mir-520g,
hsa-mir-520h, hsa-mir-521-1, hsa-mir-521-2, hsa-mir-522, hsa-mir-523, hsa-mir-524, hsa-mir-525, hsa-mir-526a-1, hsa-mir-526a-2, hsa-mir-526b, hsa-mir-527, hsa-mir-532, hsa-mir-539, hsa-mir-542, hsa-mir-544a, hsa-mir-544b, hsa-mir-548a-1, hsa-mir-548a-2, hsa-mir-548a-3, hsa-mir-548b, hsa-mir-548c, hsa-mir-548d-1, hsa-mir-548d-2, hsa-mir-550a-1, hsa-mir-550a-2,
hsa-mir-550a-3, hsa-mir-550b-1, hsa-mir-550b-2, hsa-mir-551a, hsa-mir-552, hsa-mir-557, hsa-mir-561, hsa-mir-564, hsa-mir-567, hsa-mir-569, hsa-mir-570, hsa-mir-571, hsa-mir-572, hsa-mir-574, hsa-mir-575, hsa-mir-577, hsa-mir-583, hsa-mir-584, hsa-mir-590, hsa-mir-591, hsa-mir-592, hsa-mir-593, hsa-mir-595, hsa-mir-596, hsa-mir-598,
hsa-mir-599, hsa-mir-601, hsa-mir-602, hsa-mir-603, hsa-mir-605, hsa-mir-608, hsa-mir-610, hsa-mir-612, hsa-mir-614, hsa-mir-615, hsa-mir-616, hsa-mir-617, hsa-mir-621, hsa-mir-622, hsa-mir-624, hsa-mir-625, hsa-mir-628, hsa-mir-629, hsa-mir-630, hsa-mir-632, hsa-mir-633, hsa-mir-636, hsa-mir-637, hsa-mir-638, hsa-mir-640,
hsa-mir-642a, hsa-mir-642b, hsa-mir-646, hsa-mir-647, hsa-mir-648, hsa-mir-650, hsa-mir-652, hsa-mir-655, hsa-mir-657, hsa-mir-658, hsa-mir-659, hsa-mir-660, hsa-mir-661, hsa-mir-663a, hsa-mir-663b, hsa-mir-668, hsa-mir-671, hsa-mir-675, hsa-mir-7-1, hsa-mir-7-2, hsa-mir-7-3, hsa-mir-708, hsa-mir-711, hsa-mir-718, hsa-mir-744,
hsa-mir-758, hsa-mir-760, hsa-mir-765, hsa-mir-766, hsa-mir-767, hsa-mir-873, hsa-mir-874, hsa-mir-885, hsa-mir-9-1, hsa-mir-9-2, hsa-mir-9-3, hsa-mir-922, hsa-mir-92a-1, hsa-mir-92a-2, hsa-mir-92b, hsa-mir-93, hsa-mir-933, hsa-mir-938, hsa-mir-941-1, hsa-mir-941-3, hsa-mir-941-4, hsa-mir-942, hsa-mir-944, hsa-mir-95, hsa-mir-96,
hsa-mir-98, hsa-mir-99a, hsa-mir-99b

microRNA set: Encephalomyelitis
